# uracil catabolic process

Organism: Homo sapiens
Source: Gene Ontology annotations
Aspect: biological process
Evidence codes: IBA biological aspect of ancestor; IDA direct assay; IMP mutant phenotype

The chemical reactions and pathways resulting in the breakdown of uracil, 2,4-dioxopyrimidine, one of the pyrimidine bases occurring in RNA, but not in DNA.

Genes annotated directly (2):
- DPYD (dihydropyrimidine dehydrogenase): involved in, IDA PMID:1512248; IDA PMID:18075467; IBA
- DPYS (dihydropyrimidinase): involved in, IDA PMID:10410956; IMP PMID:18075467

Identifier: GO:0006212
Synonyms: uracil breakdown; uracil catabolism; uracil degradation
Parent terms: is a pyrimidine nucleobase catabolic process; is a uracil metabolic process
